Set: hsa-miR-2277-3p
Species: Homo sapiens
Database: Harmonizome dataset TargetScan Predicted Conserved microRNA Targets
Link: http://www.targetscan.org/cgi-bin/targetscan/vert_70/targetscan.cgi?mirg=hsa-miR-2277-3p
Set type: microRNA
Association: target gene-microRNA associations predicted using conserved miRNA seed sequences
Measurement: association by computational motif search

Genes (86):
- CPSF7 (cleavage and polyadenylation specific factor 7)
- ADARB1 (adenosine deaminase RNA specific B1)
- INTS5 (integrator complex subunit 5)
- NOS1 (nitric oxide synthase 1)
- PTEN (phosphatase and tensin homolog)
- SLC12A5 (solute carrier family 12 member 5)
- MARK4 (microtubule affinity regulating kinase 4)
- TMEM65 (transmembrane protein 65)
- ATXN7L3 (ataxin 7 like 3)
- GRIA2 (glutamate ionotropic receptor AMPA type subunit 2)
- USP9X (ubiquitin specific peptidase 9 X-linked)
- U2SURP (U2 snRNP associated SURP domain containing)
- PAPOLG (poly(A) polymerase gamma)
- LOC154872
- UBR5 (ubiquitin protein ligase E3 component n-recognin 5)
- PTPRT (protein tyrosine phosphatase receptor type T)
- FGFR1 (fibroblast growth factor receptor 1)
- TRAF3 (TNF receptor associated factor 3)
- STXBP4 (syntaxin binding protein 4)
- EFNB1 (ephrin B1)
- VEGFD (vascular endothelial growth factor D)
- MYO10 (myosin X)
- CRIP2 (cysteine rich protein 2)
- CTBP1 (C-terminal binding protein 1)
- PCED1A (PC-esterase domain containing 1A)
- SLC5A3 (solute carrier family 5 member 3)
- IFFO2 (intermediate filament family orphan 2)
- RAB8A (RAB8A, member RAS oncogene family)
- TLE3 (TLE family member 3, transcriptional corepressor)
- AGFG1 (ArfGAP with FG repeats 1)
- FAM161A (FAM161 centrosomal protein A)
- FRAS1 (Fraser extracellular matrix complex subunit 1)
- LPP (LIM domain containing preferred translocation partner in lipoma)
- MYH9 (myosin heavy chain 9)
- ZFAND5 (zinc finger AN1-type containing 5)
- KLF12 (KLF transcription factor 12)
- FLRT2 (fibronectin leucine rich transmembrane protein 2)
- ZMYM2 (zinc finger MYM-type containing 2)
- DBT (dihydrolipoamide branched chain transacylase E2)
- GALNT1 (polypeptide N-acetylgalactosaminyltransferase 1)
- SLC39A10 (solute carrier family 39 member 10)
- FIGN (fidgetin, microtubule severing factor)
- RCC2 (regulator of chromosome condensation 2)
- LRRC59 (leucine rich repeat containing 59)
- CNNM1 (cyclin and CBS domain divalent metal cation transport mediator 1)
- RAB22A (RAB22A, member RAS oncogene family)
- CREB5 (cAMP responsive element binding protein 5)
- SRSF3 (serine and arginine rich splicing factor 3)
- NUFIP2 (nuclear FMR1 interacting protein 2)
- GJB2 (gap junction protein beta 2)
- SHTN1 (shootin 1)
- TCEANC2 (transcription elongation factor A N-terminal and central domain containing 2)
- CCDC178 (coiled-coil domain containing 178)
- PAM (peptidylglycine alpha-amidating monooxygenase)
- RNF121 (ring finger protein 121)
- RBMS3 (RNA binding motif single stranded interacting protein 3)
- ITPR2 (inositol 1,4,5-trisphosphate receptor type 2)
- NLGN1 (neuroligin 1)
- FZD9 (frizzled class receptor 9)
- NCOR1 (nuclear receptor corepressor 1)
- E2F3 (E2F transcription factor 3)
- ANKH (ANKH inorganic pyrophosphate transport regulator)
- ZNF592 (zinc finger protein 592)
- LRRC10B (leucine rich repeat containing 10B)
- MAP3K11 (mitogen-activated protein kinase kinase kinase 11)
- SPNS3 (SPNS lysolipid transporter 3, sphingosine-1-phosphate (putative))
- UBTF (upstream binding transcription factor)
- ZNF831 (zinc finger protein 831)
- GINS3 (GINS complex subunit 3)
- SYT4 (synaptotagmin 4)
- ZNF532 (zinc finger protein 532)
- PTPRO (protein tyrosine phosphatase receptor type O)
- DCX (doublecortin)
- DSEL (dermatan sulfate epimerase like)
- GPR85 (G protein-coupled receptor 85)
- NFIA (nuclear factor I A)
- SLC1A2 (solute carrier family 1 member 2)
- TNPO1 (transportin 1)
- ONECUT2 (one cut homeobox 2)
- NUDT4 (nudix hydrolase 4)
- MARCHF3 (membrane associated ring-CH-type finger 3)
- SYNPO2 (synaptopodin 2)
- SLC25A36 (solute carrier family 25 member 36)
- PTPN14 (protein tyrosine phosphatase non-receptor type 14)
- SLC24A2 (solute carrier family 24 member 2)
- SRRM4 (serine/arginine repetitive matrix 4)
